# ADRB3

Organism: Homo sapiens
Source: miEAA, miRTarBase mature

microRNAs (7):
hsa-miR-124-3p, hsa-miR-329-3p, hsa-miR-362-3p, hsa-miR-3714, hsa-miR-3910, hsa-miR-506-3p, hsa-miR-8485
